G-protein coupled amine receptor activity (GO:0008227)
Caenorhabditis elegans, WormEnrichr library GO Molecular Function AutoRIF Predicted zscore

Set type: genes predicted for the term from their co-expression with genes already linked to it

Genes (200):
sol-1, marc-5, frpr-9, gbb-2, ZC581.9, gar-1, npr-25, clh-2, kvs-3, tom-1, cab-1, tag-180, lev-10, lge-1, cal-4, ptl-1, cho-1, npr-10, unc-13, eat-4, mfsd-6, ZK721.3, F32B5.7, pde-4, dmsr-1,
F19C6.3, T07F12.4, npr-27, rpy-1, kcnl-2, npr-43, glr-5, ckr-1, nep-21, rga-6, sue-1, ilcr-1, fbxa-152, unc-79, arcp-1, kcnl-3, glb-24, DH11.5, madd-4, prhg-1, unc-18, twk-2, seb-3, cha-1, VM106R.1,
avr-14, amt-3, nlp-8, C03H5.6, C26D10.6, snn-1, trk-1, cah-2, T28D6.5, daf-37, frpr-18, pghm-1, jip-1, unc-1, arrd-6, nssp-70, cdka-1, unc-2, slo-2, drn-1, trp-2, ssr-2, npr-29, npr-2, apt-9,
mec-1, clip-1, tbc-8, twk-17, pll-1, syd-1, pdfr-1, aexr-3, lgc-46, F10E7.9, egl-21, egl-47, pde-1, snt-3, T12A7.2, cest-19, dmsr-5, F28E10.1, nrx-1, unc-104, dgk-5, ccb-1, pitp-1, ckr-2, flp-18,
nlp-14, pdf-1, npr-3, lgc-58, cpx-2, unc-7, F25E5.16, K02F2.5, unc-41, unc-10, unc-9, shl-1, shw-1, snt-1, acy-2, zig-5, nlp-18, dyn-1, lgc-38, npr-16, sul-2, aat-5, npr-18, H01G02.3, gbb-1,
abts-3, tyra-3, unc-17, H10E21.5, tbc-16, nep-11, frpr-5, ida-1, pde-3, kcc-2, nlp-13, dop-5, egl-2, dmsr-8, egl-36, W05H12.1, glb-23, ncx-4, rab-3, F20A1.4, npr-7, glc-3, dgk-1, nanp-1, F20D6.8,
lgc-57, cpna-5, rimb-1, lgc-39, unc-80, nca-2, flp-9, gnrr-4, cpna-4, rbf-1, cah-6, F54C9.7, dop-2, F21D12.3, nep-26, sbt-1, kcnl-1, flp-1, plc-1, snt-4, cmk-1, qui-1, F54G2.1, mpz-1, srsy-2,
nrsn-1, lgc-56, gpcp-1, sipa-1, lgc-41, ubc-17, frm-8, unc-58, kin-1, unc-77, gpa-7, ubc-21, crf-1, glb-25, exp-2, mgl-3, rgs-6, jnk-1, ZK265.7, unc-103, dop-3, unc-25, arrd-17, gar-2, dop-1
